Organism: Rattus norvegicus
Source: Rat Genome Database, Mammalian Phenotype annotations

Genes whose perturbation gives this phenotype (1):
- Esr2 (estrogen receptor 2): PMID:28520870

Phenotype: abnormal proestrus
any anomaly or aberrant timing of the first phase of the estrous cycle which begins when a new batch of eggs reach maturity within ovarian follicles that are ripe and large; external examination of the female usually shows a bloated vulva with an open vagina
Identifier: MP:0009013
Synonyms: abnormal proestrous; abnormal proestrous phase; abnormal prooestrous
Parent terms: is a abnormal estrous cycle
